protein-containing complex stabilizing activity
Gallus gallus, Gene Ontology annotations

A molecular function that involves direct binding to one of the subunits of a protein-containing complex, thus preventing an interaction with a factor that would promote dissociation of the complex.

Identifier: GO:0140777
Parent terms: is a molecular_function
Child terms with annotated genes: microtubule stabilizing activity (5)
Aspect: molecular function
Evidence codes: IBA biological aspect of ancestor; IEA electronic annotation

Genes annotated directly (3):
- ATPAF1 (ATP synthase mitochondrial F1 complex assembly factor 1): enables, IBA
- TELO2 (telomere maintenance 2): enables, IEA
- TTI1 (TELO2 interacting protein 1): enables, IEA

Further genes annotated to more specific terms (5):
- MAP7D2 (MAP7 domain containing 2)
- MAP4 (microtubule associated protein 4)
- MAP2 (microtubule associated protein 2)
- MAPT (microtubule associated protein tau)
- LIMA1 (LIM domain and actin binding 1)
